Lentivirus Infections
Homo sapiens, DisGeNET, all sources

UMLS: C0079680
Class: Disease or Syndrome

Score below 0.1, mostly text-mined (88):
CASR, SIRT3, JAG1, APOB, ARR3, CASP3, SERPINH1, TPP1, CSF1R, CXADR, DPYSL3, ESR1, ESR2, EXT1, EZH2, FOXM1, MTOR, LRRC32, HSP90AA1, IGF1, IL10, ILF2, KISS1, LGALS3BP, MDM2,
MYCN, PAX6, PRKAA1, PRKAA2, PRKAR1A, LGMN, RPS6KA3, SIAH2, SLC18A3, SOX11, SPARC, SPG7, TAFAZZIN, TP53, ZIC1, HMGA2, BHLHE40, SOCS1, KLF4, MED12, NR1I3, RNF41, TRIM13, SEMA3A, PTP4A3,
OIP5, MYT1L, SMG1, SUN1, SIRT1, GTPBP4, SAMHD1, ERVW-1, DELEC1, NLK, VPS53, ACER3, METTL3, GPR137, RAD18, OVOL2, SACK1D, MTDH, MYOCD, C1QTNF6, CYP4Z2P, APOBEC3A, SKA1, HCG27, MACC1,
CASTOR3P, ST20, MIR145, MIR15A, MIR221, MIR340, MIR381, CXADRP1, HOTAIRM1, ERVK-20, ERVK-18, COL1A2-AS1, ERVK-32
